GO term: antigen binding
Species: Gallus gallus
Database: Gene Ontology annotations
Description: Binding to an antigen, any substance which is capable of inducing a specific immune response and of reacting with the products of that response, the specific antibody or specifically sensitized T-lymphocytes, or both. Binding may counteract the biological activity of the antigen. Antigen binding by an MHC protein complex allows the antigen to be displayed to a T cell or NK cell.
Identifier: GO:0003823
Parent terms: is a binding
Child terms with annotated genes: lipid antigen binding (2); peptide antigen binding (15); protein antigen binding (1)
Aspect: molecular function
Evidence codes: IBA biological aspect of ancestor; IDA direct assay; IEA electronic annotation

Genes annotated directly (4):
- TOPORS (TOP1 binding arginine/serine rich protein): enables, IEA
- TSPAN4 (tetraspanin 4): enables, IEA
- OVOB (ovomucin subunit beta): enables, IDA PMID:15373418
- Q9PRS8: enables, IDA PMID:18258195

Genes annotated directly: enables, IBA (33):
- A0A1D5PIR0
- A0A8V0XA34
- A0A8V0XA79
- A0A8V0XA97
- A0A8V0XAD3
- A0A8V0XDT2
- A0A8V0XE11
- A0A8V0XE86
- A0A8V0XE96
- A0A8V0XEJ0
- A0A8V0XEJ5
- A0A8V0XGU7
- A0A8V0XH58
- A0A8V0XJY0
- A0A8V0XKS3
- A0A8V0XKX6
- A0A8V0XKY1
- A0A8V0XL67
- A0A8V0XL71
- A0A8V0XL81
- A0A8V0ZXR0
- A0A8V0ZXT0
- A0A8V0ZYR1
- A0A8V1A2X7
- A0A8V1A2Y7
- A0A8V1A3P2
- A0A8V1A3W0
- A0A8V1A609
- A0A8V1A7S7
- A0A8V1AB17
- FCN2 (ficolin 2)
- P01875
- P20763

Further genes annotated to more specific terms (18):
CD1G CD1F DMB2 MHCY2B7 MAML1 MHCY2B1 P23068 TAP2 LCK A0A8V0X9R3 DHCR24 BLB2 DMB1 DMA MHCY2B2 BLB1 TAP1 B2M
